Organism: Homo sapiens
Source: Enrichr library BioPlex 2017
Set type: proteins that physically interact with the named protein or belong to its complex
Resource: http://bioplex.hms.harvard.edu/

Genes (20):
BSPRY, CD27, CNGA3, COLGALT2, FTH1, HACD1, LINC02908, LSM14B, MSS51, NSUN7, NUPR1, PCDHB16, PHETA2, PLCZ1, POLL, SAV1, SLC22A13, SYT16, TET2, ZSWIM2

Gene set: SEMG1
